Organism: Bos taurus
Source: Gene Ontology annotations
Aspect: molecular function
Evidence codes: IEA electronic annotation; ISS sequence or structural similarity

Genes annotated directly (1):
- DHX9: enables, IEA; ISS

GO term: 3'-5' DNA/RNA helicase activity
Unwinding of a DNA/RNA duplex in the 3' to 5' direction, driven by ATP hydrolysis.
Identifier: GO:0033679
Synonyms: 3' to 5' DNA/RNA helicase activity; ATP-dependent 3' to 5' DNA/RNA helicase activity; ATP-dependent 3'-5' DNA/RNA helicase activity
Parent terms: is a DNA/RNA helicase activity
